# gga-miR-3536

Organism: Gallus gallus
Source: miRDB v6.0
Method: targets predicted by MirTarget, scored from 50 to 100; a score above 80 is most likely real

Predicted targets, score 80 to 90 (71):
SORL1, HEXA, NFATC1, HECW1, WWC2, MPDZ, PLA2G4EL6, TMEM55A, ZNF644, NAV2, FBXL21, WSB1, DIPK1C, RAB12, TRAF3, TAF4, EPS15, SH3KBP1, ATG5, KCTD9, RNF111, NFE2L2, SS18, NF1, NR4A3,
SLC44A1, GPAM, ZNF703, GPR12, RICTOR, BANK1, VHL, ITPR1, SBNO2, H3C38, TAGLN3, MAP3K1, MB, F2R, SLC4A4, VCAM1, RASSF8, UBFD1, GINS1, TBC1D4, MAST4, ERO1B, FRY, SPAG9, DESI2,
VMA21, EPC1, STIM2, LRATD1, IDH3B, CNKSR3, MAMLD1, NNT, FNIP2, FOXO3, ITSN2, CENPS, COL14A1, ATP2B4, CPQ, SPRED2, TLDC1, KCNK9, IRF2BPL, RABGAP1, MON2

Predicted targets, score 90 to 100 (44):
SATB1, SEMA6D, CTNNA2, FAM168B, ZNF521, YAF2, PRUNE2, KPNA5, SLC18A2, AUTS2, EOGT, DPYSL3, DGKB, FAM168A, BCL6, ATOSA, TESK2, RAB11FIP2, DENND5A, KLF13, PIK3R1, SLC46A3, GDF10, ADGRA3, GNS,
THRB, IKZF5, FBXO8, RAP1B, KLF12, TSHZ1, ADAM23, SAR1B, EMC6, CBFB, ZCCHC24, IPO7, CREB5, TMEM38A, AMD1, KLF5, SGK3, TLCD4, TBC1D19

Transcript models since retired from RefSeq, score 80 or more (112):
- XM_003641125
- XM_004939175
- XM_004940500
- XM_004940501
- XM_004940502
- XM_004940505
- XM_004940506
- XM_004940510
- XM_004947062
- XM_004947063
- XM_004947064
- XM_004947065
- XM_004947066
- XM_004947068
- XM_015276405
- XM_015276406
- XM_015276407
- XM_015276408
- XM_015276409
- XM_015277554
- XM_015277555
- XM_015278533
- XM_015280110
- XM_015280113
- XM_015280450
- XM_015281002
- XM_015281003
- XM_015281004
- XM_015281323
- XM_015281325
- XM_015281326
- XM_015281617
- XM_015281619
- XM_015281620
- XM_015281621
- XM_015281876
- XM_015281877
- XM_015281879
- XM_015283859
- XM_015284251
- XM_015284687
- XM_015284688
- XM_015284689
- XM_015284690
- XM_015284937
- XM_015284938
- XM_015284939
- XM_015284940
- XM_015284941
- XM_015284942
- XM_015285284
- XM_015285285
- XM_015287743
- XM_015288813
- XM_015288966
- XM_015290526
- XM_015290629
- XM_015290666
- XM_015290667
- XM_015290668
- XM_015290669
- XM_015290670
- XM_015290671
- XM_015290672
- XM_015290673
- XM_015290674
- XM_015290677
- XM_015290678
- XM_015290680
- XM_015290681
- XM_015290684
- XM_015291898
- XM_015291899
- XM_015291900
- XM_015291901
- XM_015291902
- XM_015291937
- XM_015291940
- XM_015291941
- XM_015291942
- XM_015291943
- XM_015291944
- XM_015291945
- XM_015291947
- XM_015292214
- XM_015292589
- XM_015292590
- XM_015293130
- XM_015293982
- XM_015295540
- XM_015295541
- XM_015295542
- XM_015295543
- XM_015295544
- XM_015295547
- XM_015295548
- XM_015295968
- XM_015295970
- XM_015296702
- XM_015296703
- XM_015296705
- XM_015296708
- XM_015296712
- XM_015296714
- XM_015297550
- XM_015297552
- XM_015299507
- XM_015300112
- XM_015300937
- XM_415741
- XM_418870
- XM_429533
